# plts-LFQ-wt2+3 only-common

Organism: Homo sapiens
Source: Enrichr library Enrichr Users Contributed Lists 2020
Set type: gene lists contributed by users
Resource: https://maayanlab.cloud/Enrichr

Genes (153):
SEC23A, TOMM34, EIF6, BFAR, NT5C2, GBP4, NAA15, PDXK, DYNLRB1, LPCAT3, GCLC, RPS27L, THOP1, HNRNPA1L3, CCDC92, TXN2, SPTBN5, NAT10, PMPCA, ZMPSTE24, HNRNPA1L2, ALYREF, STAT1, STAM, SNRPB2,
AFG3L2, SPEN, ROCK2, TCIRG1, TOMM22, PGP, PDIA5, SNRPA, NCCRP1, SRGN, CHMP6, BSG, NEDD4, TMSB10, DYNC1LI2, PITRM1, SPR, G3BP1, STAMBP, CORO7, S100A14, DTNA, NMT1, RBX1, PPP3R1,
STT3B, SAE1, TPD52L2, MTX2, AVIL, SEC61G, SH3GLB1, KATNBL1, MFGE8, GFM2, HNRNPA1, EIF2A, RBBP4, ACSL4, PCP4L1, CMTM4, PABPN1, AHNAK2, MTMR10, PON2, IDE, AP3D1, LGALS7, UQCRFS1, CMTM6,
ANP32B, MYADM, EIF4B, CR1L, GOLIM4, HNRNPUL2, MACF1, CSAD, SCPEP1, LGALS7B, PCYOX1L, TAP2, CPT1A, ACP1, ESAM, EIF5, ARMC10, WIPF1, BRCC3, STXBP1, CAST, PFDN4, CHCHD6, MDP1, NDUFA3,
TIMCC, CNST, LRRC7, PCCB, PDHX, DOCK2, AUP1, ADK, SLFN14, DNAH3, PLIN2, TCN2, LRRC8C, TGM1, C8G, PIP4K2A, SNTB1, FHL3, ACYP1, CR1, CDC42BPB, ABRACL, ARFIP1, CCNY, HOMER3,
GBP7, VPS26B, EXOC3L4, GRIPAP1, OTUD7B, UQCRFS1P1, SNRPD2, IPO7, TIMM44, STAT5A, RBP4, UCHL3, DDX5, SLK, CUL2, RPS5, BICD2, PFKM, ECM1, TESC, HNRNPR, GIPC1, TMEM165, FKBP8, PTRH2,
PTPRO, RPL19, NDUFA9
